Gene set: pituitary gland tumor cell
Species: Homo sapiens
Database: Harmonizome dataset TISSUES Curated Tissue Protein Expression Evidence Scores
Description: A benign tumor of the pituitary, the master gland that controls other glands and influences numerous body functions including growth. Although the tumor itself is not cancerous, it may affect pituitary function, and therefore may need to be removed. (BRENDA Tissue and Enzyme Source Ontology, BTO_0001076)
Set type: tissue
Association: protein-tissue associations by integrating evidence from manual literature curation
Measurement: association by literature curation

Genes (27):
- AAMDC (adipogenesis associated Mth938 domain containing)
- ACAP1 (ArfGAP with coiled-coil, ankyrin repeat and PH domains 1)
- ARHGAP5 (Rho GTPase activating protein 5)
- BKGD (beta-keto-L-gulonate decarboxylase)
- COX16 (cytochrome c oxidase assembly factor COX16)
- DDX46 (DEAD-box helicase 46)
- EIF3K (eukaryotic translation initiation factor 3 subunit K)
- FKBP7 (FKBP prolyl isomerase 7)
- GTF2H2 (general transcription factor IIH subunit 2)
- IL36A (interleukin 36 alpha)
- LILRA4 (leukocyte immunoglobulin like receptor A4)
- MRPL42 (mitochondrial ribosomal protein L42)
- MRPS18B (mitochondrial ribosomal protein S18B)
- MRPS33 (mitochondrial ribosomal protein S33)
- NNAT (neuronatin)
- OCIAD1 (OCIA domain containing 1)
- OLA1 (Obg like ATPase 1)
- PRKAR1B (protein kinase cAMP-dependent type I regulatory subunit beta)
- PTTG1 (PTTG1 regulator of sister chromatid separation, securin)
- PTTG3P (pituitary tumor-transforming 3, pseudogene)
- RNFT1 (ring finger protein, transmembrane 1)
- SAR1B (secretion associated Ras related GTPase 1B)
- SGPL1 (sphingosine-1-phosphate lyase 1)
- TMEM14A (transmembrane protein 14A)
- TRAPPC4 (trafficking protein particle complex subunit 4)
- WDR83OS (WD repeat domain 83 opposite strand)
- ZNF350 (zinc finger protein 350)
